PMC3806867-pone.0077232.s004.xlsx-VENNTURE Gene List UP-1
Homo sapiens, Enrichr library Rummagene signatures

Study: PMC3806867
Set type: gene sets mined from supplementary tables of open-access papers
Resource: https://rummagene.com/

Labelled up (191):
ABCC4 ABLIM1 AGPAT5 ARL5B ASF1A ATAD1 ATL2 ATP5PB BZW1 CACYBP CANX CCDC138 CCNE2 CDC14A CDC26 CDCA2 CDCA7 CDKN3 CENPN CHEK1 CHORDC1 CHUK CNOT7 COPS3 CRY1
DCUN1D1 DCUN1D3 DDX46 DDX47 DHX9 DKC1 DLAT DLD DNAJC9 E2F3 EEF1E1 EIF3J ETF1 EXO1 EXOSC9 FABP5 FABP5P3 FAM91A1 FBXO28 G3BP1 GCLM GMNN GPD1L GSPT1 GTF2F2
GTF2H1 HIBCH HNRNPA1 HNRNPA1L2 HNRNPA1L3 HNRNPA2B1 HNRNPH1 HSPA8 HSPA9 HSPE1 IDE INTS10 INTS13 IPO5 ISCA1 KATNA1 KDM6A KIF18A KITLG KNSTRN KPNA2 LARP1B LBR LDHB LLPH
LRPPRC LSM1 LYRM2 MAD2L1 MAK16 MCM10 ME1 MLKL MMADHC MNS1 MRPL1 MRPL3 MRPL39 MRPL47 MRPL50 MTDH MTO1 MTREX NAA25 NAA50 NCAPG NEK2 NETO2 NOC3L NOL11
NOP56 NSRP1 NSUN2 NUF2 NUP88 ODC1 ORC2 ORC5 OSTC OTUD6B PAK1IP1 PARP1 PBK PCGF6 PCNA PHACTR2 PHAX PIAS1 PLEKHF1 PNN POLE2 POLQ PPM1D PRIM1 PRIM2
PSMA1 PSMC1 PSMD14 PSMD6 PTPN2 PTRH2 PUS7 QPCT QTRT2 RAD54B RAN RAP1GDS1 RBM34 RBM39 RFC3 RFC4 RIOK2 RPE RPEL1 RPL21 RPL5 RRM1 RRP15 SAAL1 SAR1B
SEH1L SF3A3 SH3GLB1 SLBP SMC2 SNRPA1 SPDL1 SPRTN SRFBP1 SRP19 SRSF1 SRSF3 SUPT16H TAF5 TAOK1 TBC1D15 TCP1 TEX10 TEX30 TFAM TFB2M THUMPD2 TIMM21 TMPO TRA2B
TRIB1 TTC27 UBA5 UBTD2 UPF3B USP38 UTP11 UTP23 UTP6 VDAC3 WDCP WDR12 XRN2 ZNF146 ZNF207 ZNF800
